Gene list: cldn7
Organism: Homo sapiens
Source: Harmonizome dataset GeneRIF Biological Term Annotations
Set type: biological term
Association: gene-biological term associations from literature-supported statements describing functions of genes
Measurement: association by literature curation
claudin 7. This gene encodes a member of the claudin family. Claudins are integral membrane proteins and components of tight junction strands. Tight junction strands serve as a physical barrier to prevent solutes and water from passing freely through the paracellular space between epithelial or endothelial cell sheets, and also play critical roles in maintaining cell polarity and signal transductions. Differential expression of this gene has been observed in different types of malignancies, including breast cancer, ovarian cancer, hepatocellular carcinomas, urinary tumors, prostate cancer, lung cancer, head and neck cancers, thyroid carcinomas, etc.. Alternatively spliced transcript variants encoding different isoforms have been found.[provided by RefSeq, May 2010] (NCBI Entrez Gene Database, 1366)

Genes (3):
- CLDN1 (claudin 1)
- SNAI1P1 (snail family zinc finger 1 pseudogene 1)
- CLDN7 (claudin 7)
